# Ovarian_Helleman06_69genes

Organism: Homo sapiens
Source: GeneSigDB
Tissue: Ovarian
Study organism: Human
Platform: Custom cDNA Array
Source paper: PMID 16287073, Table31

Table III. List of The 69 Genes of The Discriminating Gene Set ^1 The table includes the gene numbers that refer to the numbers in Figure 2a  the Unigene code of the spotted probe  gene symbol  chromosomal location  location of the protein in the cell  the functional process the gene is involved in  references suppor

Genes (65):
ADPGK, ALOX5, ANXA4, AP1G1, AP5S1, ASS1, ATRN, AURKA, B4GALT1, BASP1, BTBD7, CAD, CALR, CBFB, CCNG2, CD59, CDC42EP4, CEBPB, CNOT11, COL3A1, COL5A2, CRH, DDX18, DYSF, ERO1A,
EXOSC10, FAR1, FN1, GGH, HCFC1, HDAC2, HIF1A, HMGB3, IGFL2, INPP5A, ITGAE, KAT14, KPNA2, LBR, LDHA, LRIF1, MYO1B, NOL11, PCNA, PPP2CA, PTPN11, SDHB, SENP6, SGPP1, SLC43A3,
SLFN11, SRSF11, STIM2, SUB1, SUZ12, TEAD3, TOP2A, TPR, U2SURP, UBA2, UBE2C, WTAP, ZDHHC20, ZNF43, ZNF74
